Organism: Mus musculus
Source: miEAA, KEGG mature

microRNAs (229):
mmu-let-7b-5p mmu-miR-101a-3p mmu-miR-101b-3p mmu-miR-103-3p mmu-miR-105 mmu-miR-10a-3p mmu-miR-1187 mmu-miR-1190 mmu-miR-1191a mmu-miR-1192 mmu-miR-1195 mmu-miR-1198-5p mmu-miR-1199-5p mmu-miR-124-3p mmu-miR-1264-3p mmu-miR-126a-3p mmu-miR-126a-5p mmu-miR-129-1-3p mmu-miR-129-2-3p mmu-miR-129-5p mmu-miR-132-3p mmu-miR-133a-3p mmu-miR-134-5p mmu-miR-136-5p mmu-miR-138-5p
mmu-miR-139-5p mmu-miR-142a-3p mmu-miR-143-3p mmu-miR-144-3p mmu-miR-145a-5p mmu-miR-146a-5p mmu-miR-146b-5p mmu-miR-149-5p mmu-miR-150-5p mmu-miR-155-5p mmu-miR-15a-5p mmu-miR-15b-5p mmu-miR-16-5p mmu-miR-17-5p mmu-miR-181a-5p mmu-miR-181c-3p mmu-miR-182-5p mmu-miR-185-5p mmu-miR-187-3p mmu-miR-188-5p mmu-miR-1896 mmu-miR-1898 mmu-miR-18a-5p mmu-miR-1907 mmu-miR-190a-5p
mmu-miR-1912-3p mmu-miR-1941-3p mmu-miR-195a-5p mmu-miR-1964-5p mmu-miR-1968-5p mmu-miR-1971 mmu-miR-1981-5p mmu-miR-199a-3p mmu-miR-199a-5p mmu-miR-19b-3p mmu-miR-1a-3p mmu-miR-1b-5p mmu-miR-200a-3p mmu-miR-204-5p mmu-miR-207 mmu-miR-208a-5p mmu-miR-211-5p mmu-miR-212-3p mmu-miR-214-3p mmu-miR-217-5p mmu-miR-21a-5p mmu-miR-22-3p mmu-miR-223-3p mmu-miR-23a-3p mmu-miR-24-3p
mmu-miR-26a-5p mmu-miR-27a-3p mmu-miR-27a-5p mmu-miR-27b-3p mmu-miR-290a-5p mmu-miR-291a-3p mmu-miR-291b-3p mmu-miR-292a-5p mmu-miR-294-3p mmu-miR-295-3p mmu-miR-296-3p mmu-miR-297a-5p mmu-miR-297b-3p mmu-miR-298-5p mmu-miR-29a-3p mmu-miR-29b-1-5p mmu-miR-29b-3p mmu-miR-29c-3p mmu-miR-301b-3p mmu-miR-302a-3p mmu-miR-302b-3p mmu-miR-302d-3p mmu-miR-3057-3p mmu-miR-3058-5p mmu-miR-3064-3p
mmu-miR-3064-5p mmu-miR-3065-5p mmu-miR-3082-5p mmu-miR-3085-3p mmu-miR-3087-3p mmu-miR-3089-5p mmu-miR-3090-5p mmu-miR-3095-5p mmu-miR-3097-3p mmu-miR-3098-3p mmu-miR-30a-5p mmu-miR-30b-5p mmu-miR-30c-5p mmu-miR-30d-5p mmu-miR-30e-5p mmu-miR-3102-5p mmu-miR-3105-5p mmu-miR-3110-5p mmu-miR-322-5p mmu-miR-323-5p mmu-miR-324-3p mmu-miR-329-3p mmu-miR-335-3p mmu-miR-335-5p mmu-miR-340-5p
mmu-miR-342-3p mmu-miR-342-5p mmu-miR-344f-3p mmu-miR-346-3p mmu-miR-346-5p mmu-miR-3470b mmu-miR-3473a mmu-miR-3473c mmu-miR-34a-3p mmu-miR-34a-5p mmu-miR-34b-5p mmu-miR-34c-5p mmu-miR-350-3p mmu-miR-362-3p mmu-miR-362-5p mmu-miR-363-5p mmu-miR-370-3p mmu-miR-375-3p mmu-miR-377-3p mmu-miR-380-3p mmu-miR-381-3p mmu-miR-384-5p mmu-miR-3964 mmu-miR-425-5p mmu-miR-449a-5p
mmu-miR-449b mmu-miR-449c-5p mmu-miR-451a mmu-miR-466a-3p mmu-miR-466a-5p mmu-miR-466b-3p mmu-miR-466c-3p mmu-miR-466d-3p mmu-miR-466d-5p mmu-miR-466e-3p mmu-miR-466e-5p mmu-miR-466f-3p mmu-miR-466g mmu-miR-466i-3p mmu-miR-466i-5p mmu-miR-466k mmu-miR-466l-3p mmu-miR-466l-5p mmu-miR-466m-3p mmu-miR-466o-3p mmu-miR-466p-3p mmu-miR-466p-5p mmu-miR-466q mmu-miR-467a-5p mmu-miR-467f
mmu-miR-467g mmu-miR-486a-5p mmu-miR-494-3p mmu-miR-495-3p mmu-miR-497a-5p mmu-miR-503-5p mmu-miR-5101 mmu-miR-511-3p mmu-miR-5116 mmu-miR-5119 mmu-miR-5125 mmu-miR-5127 mmu-miR-539-3p mmu-miR-541-5p mmu-miR-582-5p mmu-miR-592-5p mmu-miR-665-3p mmu-miR-666-3p mmu-miR-668-3p mmu-miR-669a-3-3p mmu-miR-669a-3p mmu-miR-669b-5p mmu-miR-669c-3p mmu-miR-669f-3p mmu-miR-669g
mmu-miR-669n mmu-miR-669o-3p mmu-miR-683 mmu-miR-692 mmu-miR-693-5p mmu-miR-694 mmu-miR-696 mmu-miR-706 mmu-miR-709 mmu-miR-712-5p mmu-miR-713 mmu-miR-717 mmu-miR-741-3p mmu-miR-758-3p mmu-miR-759 mmu-miR-7a-5p mmu-miR-7b-5p mmu-miR-804 mmu-miR-873a-5p mmu-miR-875-5p mmu-miR-878-5p mmu-miR-882 mmu-miR-883a-3p mmu-miR-883a-5p mmu-miR-883b-3p
mmu-miR-9-5p mmu-miR-96-3p mmu-miR-96-5p mmu-miR-99b-5p

microRNA set: Longevity regulating pathway
